T-lymphocyte
Homo sapiens, TISSUES (Jensen lab), knowledge channel; confidence from 1 to 5

Any of several lymphocytes (as a helper T cell) that differentiate in the thymus, possess highly specific cell-surface antigen receptors, and include some that control the initiation or suppression of cell-mediated and humoral immunity (as by the regulation of T and B cell maturation and proliferation) and others that lyse antigen-bearing cells.

Identifier: BTO:0000782
Parent terms: is a lymphocyte
Child terms with annotated genes: cytotoxic T-lymphocyte (5); pre-T-lymphocyte (8)
Aspect: BrendaTissueOBO

Genes annotated directly: confidence 4, UniProtKB-RC (284):
A8K854_HUMAN, AAK1, ABI1, ACIN1, ACTR3, AHNAK, AP1M1, APAF1, APBB1IP, ARHGAP45, ARHGDIA, ARHGDIB, ATR, BAG1, BCL2A1, BCLAF1, BIN1, BIN2, BMF, BRD7, BRD8, C9orf78, CAP1, CAPZA1, CASP10,
CASP3, CASP6, CASP7, CASP8, CASP9, CAVIN2, CCDC86, CCL3, CCL3L1, CCL3L3, CCL4, CCNG2, CCNK, CCNO, CCNY, CD1A, CD28, CD2BP2, CD44, CD47, CD59, CD8B, CD99, CD99L2, CDX2,
CEBPG, CFLAR, CHD2, CHEK2, CHKB, CHUK, CLASP2, CMC4, COG4, CORO1A, CRACR2B, CRLF2, CTR9, DGLUCY, DLGAP5, DMTN, DNAJC17, DOCK2, DOK4, DRP2, DUT, E9PJC4_HUMAN, EDC4, EEF1D, EGR3,
EIF4A3, EIF5B, ENAH, ENO1, EPN1, EVL, EXOSC10, FAAP100, FAF2, FGFBP2, FKBP4, FLNA, FMNL1, FN1, FNBP1, FYN, G3BP1, GATA3, GMPR2, GP1BB, GPSM1, GRB2, GZMA, HAUS4, HDAC1,
HDAC3, HDGF, HERC6, HIRIP3, HMGA1, HMGN1, HNRNPA1, HNRNPC, HNRNPD, HNRNPU, HP1BP3, HSP90AA1, HUS1, I3L1I5_HUMAN, IFI16, IGF2R, IL10, IL12RB2, IL13RA1, IL17A, IL17RA, IL18BP, IL1R1, IL23R, ILF3,
IPO5, IRF2, ITGB7, ITPR1, IWS1, JPT1, KBTBD8, KDM2A, KIF2C, LARP4B, LCP1, LDHB, LMNB2, LPAR3, LRCH3, LRRFIP2, LSM14A, LSP1, LTB, MAP2K1, MAP2K6, MAP3K2, MAP3K8, MAP4K5, MATR3,
MCM2, MDH1, MECP2, MKNK1, MS4A1, MTCP1, MYH9, MYO1F, MYO9B, N4BP2, NDFIP2, NEK2, NELFE, NFAM1, NFATC1, NFATC3, NFATC4, NFIL3, NFKBID, NHERF1, NLK, NLRP1, NSFL1C, NUCKS1, NUMA1,
OSM, OXA1L, PCSK5, PDS5B, PGRMC1, PIP4P1, PLCG1, PLEC, PLEK, PLXDC2, PNN, POLE, PPIG, PPP1R12A, PPP1R8, PRKAR1A, PRORP, PSIP1, PSMA3, PTGES3, PTK2, PTPN11, PTPN2, PTPRC, PTPRCAP,
RACK1, RALGPS2, RASGRP1, RBM14, RBM14-RBM4, RBM17, RBM25, RCSD1, RELB, REV1, RIPOR2, RPL4, RPS11, RPS21, RPS6KA3, RSL1D1, RYR3, S100A9, SAFB2, SAMHD1, SEMA4D, SF1, SF3A1, SH2D2A, SH3BP1,
SH3KBP1, SIRPG, SLAMF1, SMAD6, SMARCC2, SMC3, SNRNP200, SNRNP27, SORL1, SORT1, SP110, SP3, SPN, SRRM1, SRSF9, STAM, STIM1, STK10, STRIP1, TCEA1, TCF4, TCF7, TESPA1, THNSL2, THRAP3,
THUMPD1, TLX1, TM9SF1, TMEM40, TMPO, TNFRSF18, TNFSF11, TOP2B, TPD52L2, TPI1, TRAF2, TRAF3, TRAIP, TRIM21, TRIM28, TSC22D3, TUBB3, TYR, URB1, USP14, USP4, UTP18, VCPKMT, VIM, VIPR2,
VSIR, WAS, WIPF1, YIF1A, YWHAQ, ZBP1, ZC3H18, ZFYVE19, ZNF43
